Organism: Macaca mulatta
Source: Gene Ontology annotations
Aspect: biological process
Evidence codes: IBA biological aspect of ancestor; IEA electronic annotation; ISS sequence or structural similarity

Genes annotated directly (3):
- HPN (hepsin): involved in, ISS; IEA
- EZR (ezrin): involved in, IEA; IBA
- CCL3 (chemokine (C-C motif) ligand 3): involved in, ISS

Genes annotated directly: involved in, IEA (42):
- ALDOA (aldolase, fructose-bisphosphate A)
- ANXA1 (annexin A1)
- ARAP1 (ArfGAP with RhoGAP domain, ankyrin repeat and PH domain 1)
- ARHGAP18 (Rho GTPase activating protein 18)
- BAMBI (BMP and activin membrane bound inhibitor)
- CCL11 (C-C motif chemokine ligand 11)
- CCL13 (C-C motif chemokine ligand 13)
- CCL7 (C-C motif chemokine ligand 7)
- COCH (cochlin)
- CRK (CRK proto-oncogene, adaptor protein)
- CSF1R (colony stimulating factor 1 receptor)
- DLG1 (discs large MAGUK scaffold protein 1)
- DMTN (dematin actin binding protein)
- DNMBP (dynamin binding protein)
- EPS8 (EGFR pathway substrate 8, signaling adaptor)
- F11R (F11 receptor)
- FES (FES proto-oncogene, tyrosine kinase)
- FGD1 (FYVE, RhoGEF and PH domain containing 1)
- FGR (FGR proto-oncogene, Src family tyrosine kinase)
- HCK (HCK proto-oncogene, Src family tyrosine kinase)
- HEXB (hexosaminidase subunit beta)
- KDR (kinase insert domain receptor)
- KIT (KIT proto-oncogene, receptor tyrosine kinase)
- MKLN1 (muskelin 1)
- NHERF1 (NHERF family PDZ scaffold protein 1)
- P2RY1 (purinergic receptor P2Y1)
- PALM (paralemmin)
- PALM2AKAP2 (PALM2 and AKAP2 fusion)
- PALM3 (paralemmin 3)
- PALMD (palmdelphin)
- PEAK3 (PEAK family member 3)
- POPDC1 (popeye domain cAMP effector 1)
- PTK2 (protein tyrosine kinase 2)
- PTK2B (protein tyrosine kinase 2 beta)
- SEMA3E (semaphorin 3E)
- SEMA4A (semaphorin 4A)
- SEMA4D (semaphorin 4D)
- SYNE3 (spectrin repeat containing nuclear envelope family member 3)
- TAOK2 (TAO kinase 2)
- TBCCD1 (TBCC domain containing 1)
- VEGFA (vascular endothelial growth factor A)
- VIL1 (villin 1)

Genes annotated directly: involved in, IBA; IEA (8):
CDC42EP1, CDC42EP4, ERMN, FAM171A1, MSN, MYO10, PLXNB1, PLXNB2

Genes annotated directly: involved in, IBA (15):
- A0A5F8A3D7
- C7H15orf62 (chromosome 7 C15orf62 homolog)
- CDC42EP3 (CDC42 effector protein 3)
- MYH10 (myosin heavy chain 10)
- MYH14 (myosin heavy chain 14)
- NF2 (NF2, moesin-ezrin-radixin like (MERLIN) tumor suppressor)
- PLXNC1 (plexin C1)
- PLXND1 (plexin D1)
- RAC1 (Rac family small GTPase 1)
- RAC2 (Rac family small GTPase 2)
- RAC3 (Rac family small GTPase 3)
- RDX (radixin)
- RHOBTB1 (Rho related BTB domain containing 1)
- RHOBTB2 (Rho related BTB domain containing 2)
- RHOG (ras homolog family member G)

Further genes annotated to more specific terms (3):
- PARVB (parvin beta)
- PARVG (parvin gamma)
- PARVA (parvin alpha)

GO term: regulation of cell shape
Any process that modulates the surface configuration of a cell.
Identifier: GO:0008360
Parent terms: is a regulation of cell morphogenesis; is a regulation of biological quality
Child terms with annotated genes: establishment or maintenance of cell polarity regulating cell shape (3)
